# cellular response to tumor cell

Organism: Xenopus tropicalis
Source: Gene Ontology annotations
Aspect: biological process
Evidence codes: IEA electronic annotation

Any process that results in a change in state or activity of a cell (in terms of movement, secretion, enzyme production, gene expression, etc.) as a result of a stimulus from a tumor cell.

Genes annotated directly (1):
- notch2 (notch 2): acts upstream of or within, IEA

Identifier: GO:0071228
Parent terms: is a response to tumor cell; is a cellular response to biotic stimulus
